GO term: mRNA splice site recognition
Species: Schizosaccharomyces pombe
Database: Gene Ontology annotations
Description: Selection of a splice site by components of the assembling spliceosome.
Identifier: GO:0006376
Parent terms: is a protein-RNA complex assembly; part of spliceosomal complex assembly
Child terms with annotated genes: mRNA 3'-splice site recognition (2); mRNA 5'-splice site recognition (16)
Aspect: biological process
Evidence codes: IBA biological aspect of ancestor; IEA electronic annotation

Genes annotated directly (4):
- usp109 (U1 snRNP-associated protein Usp109): involved in, IBA
- SPOM_SPAC30D11.14C (RNA-binding protein): involved in, IBA
- cxr1 (splicing factor Cxr1): involved in, IBA
- luc7 (U1 snRNP-associated protein Luc7): involved in, IEA; IBA

Further genes annotated to more specific terms (16):
smd1, smd3, usp102, usp108, smd2, smf1, prp39, smg1, usp107, uaf2, smb1, cwf12, usp101, prp40, sme1, usp103
